# MP:0004249 abnormal crista ampullaris morphology

Organism: Mus musculus
Source: Enrichr library MGI Mammalian Phenotype 2017
Set type: genes associated with a phenotype

Genes (22):
- Zeb1 (zinc finger E-box binding homeobox 1)
- Naglu (alpha-N-acetylglucosaminidase (Sanfilippo disease IIIB))
- Fgf10 (fibroblast growth factor 10)
- Jag1 (jagged 1)
- Slc26a4 (solute carrier family 26, member 4)
- Hoxa1 (homeobox A1)
- Mcoln3 (mucolipin 3)
- Bdnf (brain derived neurotrophic factor)
- Srrm4 (serine/arginine repetitive matrix 4)
- Hmx3 (H6 homeobox 3)
- Slitrk6 (SLIT and NTRK-like family, member 6)
- Otog (otogelin)
- Kcnq1 (potassium voltage-gated channel, subfamily Q, member 1)
- Dlx5 (distal-less homeobox 5)
- Gbx2 (gastrulation brain homeobox 2)
- Chd7 (chromodomain helicase DNA binding protein 7)
- Six1 (sine oculis-related homeobox 1)
- KCNE1B
- Cacng2 (calcium channel, voltage-dependent, gamma subunit 2)
- Slc12a2 (solute carrier family 12, member 2)
- Tbx10 (T-box 10)
- Grxcr1 (glutaredoxin, cysteine rich 1)
